Organism: Homo sapiens
Source: miEAA, miRPathDB GO Biological process mature

microRNAs (11):
hsa-miR-126-3p, hsa-miR-133a-5p, hsa-miR-138-5p, hsa-miR-145-5p, hsa-miR-146a-5p, hsa-miR-184, hsa-miR-200a-5p, hsa-miR-206, hsa-miR-221-3p, hsa-miR-335-5p, hsa-miR-365a-3p

microRNA set: tissue homeostasis
